GO term: histone acetyltransferase regulator activity
Species: Sus scrofa
Database: Gene Ontology annotations
Description: Binds to and modulates the activity of histone acetyltransferase.
Identifier: GO:0035034
Synonyms: histone acetylase regulator activity
Parent terms: is a enzyme regulator activity
Aspect: molecular function
Evidence codes: IEA electronic annotation

Genes annotated directly (2):
- NAP1L2 (nucleosome assembly protein 1 like 2): enables, IEA
- VENTX (VENT homeobox): enables, IEA
